Organism: Saccharomyces cerevisiae
Source: YeastEnrichr library GO Biological Process 2018
Set type: genes annotated to a Gene Ontology biological process

Genes (22):
DBR1 DIS3 DSS1 EAP1 LCL3 MTR4 NGL3 NUC1 POL3 POL31 POL32 RAD27 RNH1 RNH201 RNH202 RNH203 RNY1 SKI2 SSD1 SUV3 YEN1 YPT1

Set: RNA catabolic process (GO:0006401)
